# circadian behavior (GO:0048512)

Organism: Mus musculus
Source: miEAA, GO Annotations indirect mature

microRNAs (58):
- mmu-miR-1195
- mmu-miR-1199-5p
- mmu-miR-128-3p
- mmu-miR-129-5p
- mmu-miR-138-5p
- mmu-miR-142a-5p
- mmu-miR-146a-5p
- mmu-miR-146b-5p
- mmu-miR-148a-3p
- mmu-miR-148b-3p
- mmu-miR-149-5p
- mmu-miR-152-3p
- mmu-miR-17-5p
- mmu-miR-181a-5p
- mmu-miR-1843b-5p
- mmu-miR-1903
- mmu-miR-1933-3p
- mmu-miR-1960
- mmu-miR-214-3p
- mmu-miR-27a-3p
- mmu-miR-27b-3p
- mmu-miR-298-5p
- mmu-miR-3065-5p
- mmu-miR-3089-5p
- mmu-miR-30e-5p
- mmu-miR-3102-5p
- mmu-miR-3109-3p
- mmu-miR-3110-5p
- mmu-miR-329-3p
- mmu-miR-340-5p
- mmu-miR-343
- mmu-miR-344f-5p
- mmu-miR-3473c
- mmu-miR-362-3p
- mmu-miR-363-5p
- mmu-miR-425-5p
- mmu-miR-434-3p
- mmu-miR-452-3p
- mmu-miR-465a-3p
- mmu-miR-465b-3p
- mmu-miR-465c-3p
- mmu-miR-466f-3p
- mmu-miR-466i-3p
- mmu-miR-5101
- mmu-miR-5125
- mmu-miR-541-5p
- mmu-miR-669h-3p
- mmu-miR-669k-3p
- mmu-miR-669n
- mmu-miR-701-5p
- mmu-miR-709
- mmu-miR-743a-3p
- mmu-miR-743b-3p
- mmu-miR-761
- mmu-miR-764-3p
- mmu-miR-7b-5p
- mmu-miR-804
- mmu-miR-876-5p
